Organism: Homo sapiens
Source: miEAA, miRBase Seed family mature

microRNAs (1):
hsa-miR-4757-3p

microRNA set: AUGACGU
